LCE4A (Homo sapiens): relations recorded in curated interaction databases

LCE4A interacts with ADAMTSL4 (IntAct/BioGRID) [PMID 25416956, 32296183]; CRCT1 (IntAct/BioGRID) [PMID 32296183]; CREB5 (IntAct/BioGRID) [PMID 32296183]; CYSRT1 (IntAct/BioGRID) [PMID 32296183]; FUCA2 (IntAct/BioGRID) [PMID 32296183]; GRN (IntAct/BioGRID) [PMID 32296183]; HOXA1 (IntAct/BioGRID) [PMID 25416956, 32296183]; HSD3B7 (IntAct/BioGRID) [PMID 32296183]; KRT31 (IntAct/BioGRID) [PMID 25416956]; KRTAP1-1 (IntAct/BioGRID) [PMID 32296183]; KRTAP1-3 (IntAct/BioGRID) [PMID 32296183]; KRTAP1-5 (IntAct/BioGRID) [PMID 32296183]; KRTAP10-1 (BioGRID) [PMID 32296183]; KRTAP10-5 (IntAct/BioGRID) [PMID 25416956]; KRTAP10-6 (IntAct/BioGRID) [PMID 32296183]; KRTAP10-7 (IntAct/BioGRID) [PMID 25416956, 32296183]; KRTAP10-8 (IntAct/BioGRID) [PMID 25416956, 32296183]; KRTAP10-9 (IntAct/BioGRID) [PMID 25416956, 32296183]; KRTAP12-2 (IntAct/BioGRID) [PMID 25416956]; KRTAP12-3 (IntAct/BioGRID) [PMID 32296183]; KRTAP12-4 (IntAct/BioGRID) [PMID 32296183]; KRTAP17-1 (IntAct/BioGRID) [PMID 32296183]; KRTAP3-1 (IntAct/BioGRID) [PMID 32296183]; KRTAP3-2 (IntAct/BioGRID) [PMID 25416956, 32296183]; KRTAP3-3 (IntAct/BioGRID) [PMID 32296183].
LCE4A interacts with KRTAP4-11 (IntAct/BioGRID) [PMID 32296183]; KRTAP4-12 (IntAct/BioGRID) [PMID 25416956, 32296183]; KRTAP4-2 (IntAct/BioGRID) [PMID 25416956, 32296183]; KRTAP4-4 (IntAct/BioGRID) [PMID 32296183]; KRTAP4-5 (IntAct/BioGRID) [PMID 32296183]; KRTAP5-11 (IntAct/BioGRID) [PMID 32296183]; KRTAP5-3 (IntAct/BioGRID) [PMID 32296183]; KRTAP5-4 (IntAct/BioGRID) [PMID 32296183]; KRTAP5-6 (IntAct/BioGRID) [PMID 32296183]; KRTAP5-7 (IntAct/BioGRID) [PMID 32296183]; KRTAP5-9 (IntAct/BioGRID) [PMID 25416956, 32296183]; KRTAP9-2 (IntAct/BioGRID) [PMID 25416956, 32296183]; KRTAP9-3 (IntAct/BioGRID) [PMID 32296183]; KRTAP9-4 (IntAct/BioGRID) [PMID 25416956]; KRTAP9-8 (IntAct/BioGRID) [PMID 32296183]; LCE1A (IntAct/BioGRID) [PMID 32296183]; LCE1B (IntAct/BioGRID) [PMID 32296183]; LCE1C (IntAct/BioGRID) [PMID 32296183]; LCE1E (IntAct/BioGRID) [PMID 32296183]; LCE2B (IntAct/BioGRID) [PMID 32296183]; LCE2C (IntAct/BioGRID) [PMID 32296183]; LCE5A (IntAct/BioGRID) [PMID 32296183]; MDFI (IntAct/BioGRID) [PMID 25416956, 32296183]; MEOX2 (IntAct/BioGRID) [PMID 25416956]; NBPF19 (BioGRID) [PMID 32296183].
LCE4A interacts with NOTCH2NLA (BioGRID) [PMID 32296183]; NOTCH2NLC (IntAct) [PMID 32296183]; OTX1 (IntAct/BioGRID) [PMID 25416956]; P4HB (IntAct/BioGRID) [PMID 32296183]; PLSCR1 (IntAct/BioGRID) [PMID 25416956]; PLSCR3 (IntAct/BioGRID) [PMID 32296183]; RGS17 (IntAct/BioGRID) [PMID 25416956]; RGS19 (IntAct/BioGRID) [PMID 32296183]; RGS20 (IntAct/BioGRID) [PMID 25416956, 32296183]; RNF111 (IntAct/BioGRID) [PMID 25416956]; SLC39A7 (IntAct/BioGRID) [PMID 32296183]; SMCP (IntAct/BioGRID) [PMID 25416956, 32296183]; SPRY1 (IntAct/BioGRID) [PMID 32296183]; SPRY2 (IntAct/BioGRID) [PMID 25416956]; TGM1 (IntAct/BioGRID) [PMID 32296183]; TRIM42 (IntAct/BioGRID) [PMID 32296183]; TSPAN4 (IntAct/BioGRID) [PMID 32296183]; VASN (IntAct/BioGRID) [PMID 32296183]; VWC2 (IntAct/BioGRID) [PMID 32296183]; ZNF655 (IntAct/BioGRID) [PMID 32296183].